coronary aneurysm
Homo sapiens, DISEASES (Jensen lab), experiments channel; confidence from 1 to 5

Abnormal balloon- or sac-like dilatation in the wall of CORONARY VESSELS. Most coronary aneurysms are due to CORONARY ATHEROSCLEROSIS, and the rest are due to inflammatory diseases, such as KAWASAKI DISEASE.

Identifier: DOID:3362
Synonyms: Aneurysmal lesion of coronary artery; aneurysm of coronary vessels; arteriovenous aneurysm of coronary vessels; Coronary Aneurysms
Parent terms: is a Coronary Disease; is a heart aneurysm

Genes annotated directly (3):
- KCNN2 (potassium calcium-activated channel subfamily N member 2): confidence 1, TIGA
- NEBL (nebulette): confidence 1, TIGA
- TUBA3C (tubulin alpha 3c): confidence 1, TIGA
